Organism: Homo sapiens
Source: Alliance of Genome Resources disease annotations
Evidence codes: IEA electronic annotation

Associated genes (1):
- PRDM13 (PR/SET domain 13): implicated via orthology, IEA based on Prdm13 (Dme)

Disease: North Carolina macular dystrophy
A retinal macular dystrophy characterized by limited drusen, larger confluent drusen, or severe colobomatous-like chorioretinal atrophy in the central macular region present at birth that are nonprogressive that has material basis in heterozygous mutation in a DNase I hypersensitivity site on chromosome 6q16 upstream of the PRDM13 gene.
Identifier: DOID:0070439
Synonyms: CAPED; central areolar pigment epithelial dystrophy; central retinal pigment epithelial dystrophy; MCDR1; NCMD; progressive foveal dystrophy
Parent terms: is a retinal macular dystrophy
